# Spinal canal stenosis

Organism: Homo sapiens
Source: Enrichr library DisGeNET
Set type: genes associated with a disease
Resource: https://www.disgenet.org

Genes (19):
- ADAMTS10 (ADAM metallopeptidase with thrombospondin type 1 motif 10)
- AIP (AHR interacting HSP90 co-chaperone)
- AKT1 (AKT serine/threonine kinase 1)
- BMP7 (bone morphogenetic protein 7)
- CD38 (CD38 molecule)
- DMP1 (dentin matrix acidic phosphoprotein 1)
- DYM (dymeclin)
- ENPP1 (ectonucleotide pyrophosphatase/phosphodiesterase 1)
- FBN1 (fibrillin 1)
- GPR101 (G protein-coupled receptor 101)
- IARS2 (isoleucyl-tRNA synthetase 2, mitochondrial)
- IDUA (alpha-L-iduronidase)
- KIF21A (kinesin family member 21A)
- NOG (noggin)
- PDE4D (phosphodiesterase 4D)
- PHEX (phosphate regulating endopeptidase X-linked)
- PRKAR1A (protein kinase cAMP-dependent type I regulatory subunit alpha)
- RIPPLY2 (ripply transcriptional repressor 2)
- SQSTM1 (sequestosome 1)
